congenital myasthenic syndrome 19
Homo sapiens, Rat Genome Database disease ontology annotations

A congenital myasthenic syndrome characterized by autosomal recessive inheritance of defects in the neuromuscular junction resulting in generalized muscle weakness, exercise intolerance, and respiratory insufficiency that has material basis in homozygous mutation in the COL13A1 gene on chromosome 10q22.

Identifier: DOID:0110673
Synonyms: CMS19; COL13A1-RELATED CONDITION
Parent terms: is a autosomal recessive disease; is a congenital myasthenic syndrome
Evidence codes: IAGP association of genotype and phenotype; ISS sequence or structural similarity

Genes annotated directly (2):
- COL13A1 (collagen type XIII alpha 1 chain): IAGP from ClinVar; IAGP from OMIM; IAGP from ClinVar PMID:16199547; 3 more
- RAD52 (RAD52 DNA repair protein): IAGP from ClinVar PMID:25741868
